anterior neural tube
Danio rerio, FishEnrichr library Anatomy GeneRIF Predicted zscore

Set type: genes predicted for the term from their co-expression with genes already linked to it

Genes (18):
- ahi1 (Abelson helper integration site 1)
- six3b (SIX homeobox 3b)
- ctnnb1 (catenin beta 1)
- otx2b (orthodenticle homeobox 2b)
- dld (deltaD)
- mkxa (mohawk homeobox a)
- dla (deltaA)
- pou3f2b (POU class 3 homeobox 2b)
- dmbx1a (diencephalon/mesencephalon homeobox 1a)
- cc2d2a (coiled-coil and C2 domain containing 2A)
- gli2a (GLI family zinc finger 2a)
- cdkl1 (cyclin dependent kinase like 1 (CDC2 related kinase))
- pax6b (paired box 6b)
- cdh2 (cadherin 2, type 1, N-cadherin (neuronal))
- nr2e1 (nuclear receptor subfamily 2, group E, member 1)
- foxj1a (forkhead box J1a)
- nr2f1a (nuclear receptor subfamily 2, group F, member 1a)
- notch3 (notch receptor 3)
